protein linear deubiquitination
Sus scrofa, Gene Ontology annotations

A protein deubiquitination process in which a linear polymer of ubiquitin, formed by the amino-terminal methionine (M1) of one ubiquitin molecule and by the carboxy-terminal glycine (G76) of the next, is removed from a protein.

Identifier: GO:1990108
Parent terms: is a protein deubiquitination
Aspect: biological process
Evidence codes: IBA biological aspect of ancestor; IEA electronic annotation

Genes annotated directly (3):
- CYLD (CYLD lysine 63 deubiquitinase): involved in, IEA
- SPATA2 (spermatogenesis associated 2): involved in, IEA
- OTULIN (OTU deubiquitinase with linear linkage specificity): involved in, IEA; IBA
